Organism: Homo sapiens
Source: Harmonizome dataset Pathway Commons Protein-Protein Interactions
Set type: interacting protein
Association: protein-protein associations from low-throughput or high-throughput protein-protein interaction data
Measurement: association by data aggregation

Genes (9):
STK24, BPI, SLPI, MMP1, MMP9, SERPINA1, DEFA5, APP, CSN1S1

Gene set: PRSS2
protease, serine, 2 (trypsin 2). This gene belongs to the trypsin family of serine proteases and encodes anionic trypsinogen. It is part of a cluster of trypsinogen genes that are located within the T cell receptor beta locus. Enzymes of this family cleave peptide bonds that follow lysine or arginine residues. This protein is found at high levels in pancreatic juice and its upregulation is a characteristic feature of pancreatitis. This protein has also been found to activate pro-urokinase in ovarian tumors, suggesting a function in tumor invasion. In addition, this enzyme is able to cleave across the type II collagen triple helix in rheumatoid arthritis synovitis tissue, potentially participating in the degradation of type II collagen-rich cartilage matrix. Alternative splicing results in multiple transcript variants.[provided by RefSeq, Jan 2015] (NCBI Entrez Gene Database, 5645)
Link: http://www.ncbi.nlm.nih.gov/gene/5645
